Organism: Homo sapiens
Source: miEAA, NPInter mature

microRNAs (3):
hsa-miR-1224-3p, hsa-miR-217-5p, hsa-miR-433-3p

microRNA set: NONHSAG038476
